# intestine (part 6 of 9)

Organism: Caenorhabditis elegans
Source: WormBase anatomy annotations
Further genes annotated only to more specific terms: 619

A chain of very large cuboidal cells forming a wide central lumen in which food arrives from the posterior pharynx, is digested, and from which waste products proceed to the rectum.  Intestinal rings form in groups of two and four cells surrounding the common lumen; thus the epithelium is only one cell deep at any point, with neighboring cells firmly secured to their neighbors by apical adherens junctions.  These cells have very large nuclei and many large vacuoles, yolk granules, and other inclusions; the latter increase in number and electron density as the animal ages.

Genes expressed here, continued:
- R144.10: WBPaper00006525 | enriched, WBPaper00029359; WBPaper00050990
- flr-1: WBPaper00003219 | enriched, WBPaper00037950; WBPaper00051039
- ppk-1: WBPaper00006525; WBPaper00031242
- asp-1: WBPaper00004299; WBPaper00027758 | enriched, WBPaper00029359; WBPaper00037950; WBPaper00051039; 2 more
- irg-4 (CUB-like domain-containing protein): WBPaper00029438 | enriched, WBPaper00037950; WBPaper00049334; WBPaper00051039; 1 more
- math-20: enriched, WBPaper00037950; WBPaper00049334; WBPaper00050990; 2 more
- C32E8.9 (Ethylmalonyl-CoA decarboxylase): WBPaper00006525 | enriched, WBPaper00026980; WBPaper00029359
- ent-1: WBPaper00024337
- ttm-5: enriched, WBPaper00037950; WBPaper00040985; WBPaper00050990; 1 more
- ima-3: WBPaper00057211 | enriched, WBPaper00029359
- nhr-109 (NR LBD domain-containing protein): enriched, WBPaper00037950; WBPaper00046338; WBPaper00050990; 1 more
- Y106G6H.1: WBPaper00006525 | enriched, WBPaper00026980; WBPaper00037950; WBPaper00040985; 2 more
- ugt-44: enriched, WBPaper00026980; WBPaper00037950; WBPaper00040985; 4 more
- clec-83: enriched, WBPaper00037950; WBPaper00040985; WBPaper00051039; 1 more
- aat-1: WBPaper00006525; WBPaper00060013 | enriched, WBPaper00029359; WBPaper00040985; WBPaper00050990
- C35E7.11 (Glutamic acid-rich protein-like): WBPaper00024994
- ncx-8: WBPaper00043925
- ppm-2: WBPaper00045251 | enriched, WBPaper00026980
- cgef-1: WBPaper00053813 | enriched, WBPaper00026980
- seu-1: WBPaper00030970
- paf-2: WBPaper00024453
- dhs-14: enriched, WBPaper00037950; WBPaper00049334; WBPaper00050990; 2 more
- ipgm-1: WBPaper00024424
- madf-11: WBPaper00006194
- F59B2.3: enriched, WBPaper00026980; WBPaper00050990; WBPaper00051245; 1 more
- ehs-1: WBPaper00048469
- cyp-35B1: WBPaper00038237 | enriched, WBPaper00028802; WBPaper00050990; WBPaper00065841
- K09C4.5: enriched, WBPaper00051039; WBPaper00051245
- numr-2: WBPaper00036303 | enriched, WBPaper00050990
- C09D4.1: WBPaper00006525; WBPaper00025169 | enriched, WBPaper00051039
- C34F6.9: WBPaper00041419 | enriched, WBPaper00046338
- gpn-1: WBPaper00006525 | enriched, WBPaper00037950; WBPaper00051039
- cyp-36A1: WBPaper00054872
- smn-1: WBPaper00003775
- elc-1: WBPaper00048526 | enriched, WBPaper00046338
- nhr-20: WBPaper00006525 | enriched, WBPaper00026980; WBPaper00040985
- ech-3: WBPaper00031914; WBPaper00031915 | enriched, WBPaper00026980
- Y43F8C.13: enriched, WBPaper00037950; WBPaper00040985; WBPaper00049334; 4 more
- slc-25A37: WBPaper00006525 | enriched, WBPaper00026980; WBPaper00029359
- crh-2: WBPaper00006525; WBPaper00042262 | enriched, WBPaper00026980; WBPaper00037950
- nrde-3 (Nuclear RNAi defective-3 protein): WBPaper00065028 | enriched, WBPaper00050990
- ttx-7 (Inositol monophosphatase ttx-7): WBPaper00028886
- asp-5: WBPaper00006525; WBPaper00028802 | enriched, WBPaper00028802; WBPaper00029359; WBPaper00037950; 2 more
- hex-2: enriched, WBPaper00026980; WBPaper00037950; WBPaper00040985; 1 more
- kat-1: WBPaper00027085 | enriched, WBPaper00026980
- tatn-1: WBPaper00006525; WBPaper00031468; WBPaper00044656 | enriched, WBPaper00026980; WBPaper00051039
- spas-1: WBPaper00029440; WBPaper00053032
- Y94H6A.10: enriched, WBPaper00049334; WBPaper00051245
- Y60A3A.16: enriched, WBPaper00037950; WBPaper00049334; WBPaper00050990; 1 more
- hsd-2: WBPaper00059836
- mec-8: WBPaper00006525 | enriched, WBPaper00029359; WBPaper00040985
- C50F4.1: enriched, WBPaper00026980; WBPaper00037950; WBPaper00049334; 3 more
- flp-21: WBPaper00006174 | partial, WBPaper00006525
- snb-2: enriched, WBPaper00037950; WBPaper00049334; WBPaper00051039; 2 more
- slc-36.1 (Amino acid transporter transmembrane domain-containing protein): WBPaper00006525; WBPaper00056957
- ilys-2: WBPaper00049981 | enriched, WBPaper00026980; WBPaper00049334; WBPaper00050990
- nspg-6: WBPaper00006525 | enriched, WBPaper00026980; WBPaper00037950; WBPaper00051039; 1 more
- mca-3 (Calcium-transporting ATPase): WBPaper00029172
- Y56A3A.16: WBPaper00059161
- R06C1.4: enriched, WBPaper00026980; WBPaper00028802; WBPaper00049334; 2 more
- ztf-28: WBPaper00035424; WBPaper00038390
- C05D2.8: enriched, WBPaper00026980; WBPaper00028802; WBPaper00037950; 4 more
- hsp-16.41: WBPaper00001340; WBPaper00001497 | enriched, WBPaper00026980
- nduf-7: WBPaper00046863
- rpn-3: enriched, WBPaper00026980; WBPaper00029359 | partial, WBPaper00006525
- F37H8.5: WBPaper00006525; WBPaper00038444 | enriched, WBPaper00029359
- ver-1: partial, WBPaper00005430
- C47E12.3: WBPaper00062528 | enriched, WBPaper00050990
- C08B6.11: enriched, WBPaper00026980; WBPaper00037950; WBPaper00050990; 1 more
- acd-3: WBPaper00064140 | enriched, WBPaper00037950; WBPaper00051039
- acs-19: WBPaper00006525; WBPaper00005281; WBPaper00028802; 1 more | enriched, WBPaper00026980; WBPaper00028802; WBPaper00029359
- ccm-3: WBPaper00006525; WBPaper00029055; WBPaper00046519 | enriched, WBPaper00029359
- dct-1: WBPaper00046671
- clec-85: WBPaper00003859; WBPaper00005382; WBPaper00029438 | enriched, WBPaper00037950; WBPaper00051039; WBPaper00065841
- W01G7.4: WBPaper00005281 | enriched, WBPaper00026980
- fbxa-4: enriched, WBPaper00037950; WBPaper00051245
- clp-2: WBPaper00040962 | enriched, WBPaper00029359; WBPaper00050990
- fbxa-80: enriched, WBPaper00037950; WBPaper00049334; WBPaper00050990; 2 more
- fbxa-59: enriched, WBPaper00026980; WBPaper00037950; WBPaper00049334; 2 more
- daf-4: WBPaper00002915; WBPaper00004282; WBPaper00059222 | enriched, WBPaper00040985
- ins-9: partial, WBPaper00045617
- F43C11.7: enriched, WBPaper00037950; WBPaper00049334; WBPaper00051039; 1 more
- Y47H10A.5: WBPaper00036130 | enriched, WBPaper00037950; WBPaper00051039
- nhr-231: WBPaper00029055 | enriched, WBPaper00046338; WBPaper00050990
- ZC196.5: enriched, WBPaper00026980; WBPaper00037950; WBPaper00049334; 2 more
- M28.8: enriched, WBPaper00037950; WBPaper00040985; WBPaper00050990; 1 more
- dcr-1: WBPaper00041520
- nhx-1: WBPaper00005421
- myrf-1: WBPaper00006525; WBPaper00040293
- rbm-26: WBPaper00006525; WBPaper00029055; WBPaper00030963 | enriched, WBPaper00029359
- vit-5: WBPaper00006525; WBPaper00041915 | enriched, WBPaper00026980; WBPaper00051039; WBPaper00065841
- T04F3.4: enriched, WBPaper00037950; WBPaper00049334; WBPaper00051039; 1 more
- lipl-2: enriched, WBPaper00037950; WBPaper00049334; WBPaper00051039; 1 more
- Y39B6A.5: enriched, WBPaper00026980; WBPaper00037950; WBPaper00040985; 1 more
- gst-5 (glutathione transferase;putative glutathione S-transferase 5): WBPaper00037704 | enriched, WBPaper00037950
- pud-2.1: WBPaper00042533 | enriched, WBPaper00049334; WBPaper00051039
- cah-3: WBPaper00003859; WBPaper00038260; WBPaper00040634 | enriched, WBPaper00026980; WBPaper00040985; WBPaper00049334; 1 more
- epg-9: WBPaper00041409; WBPaper00056905 | enriched, WBPaper00040985
- ugt-58: WBPaper00006525 | enriched, WBPaper00029359; WBPaper00040985
- lev-11: WBPaper00004944 | enriched, WBPaper00029359
- nhr-193: enriched, WBPaper00037950; WBPaper00046338; WBPaper00050990; 1 more
- ndk-1: WBPaper00006525; WBPaper00043986 | enriched, WBPaper00026980; WBPaper00029359; WBPaper00061651
- acs-14: enriched, WBPaper00026980; WBPaper00037950; WBPaper00040985; 4 more
- T01D3.6: enriched, WBPaper00026980; WBPaper00028802; WBPaper00037950; 3 more
- metl-13 (Methyltransferase domain-containing protein): WBPaper00024333
- gst-14: WBPaper00049019
- haf-3 (ABC transmembrane type-1 domain-containing protein): WBPaper00024561 | enriched, WBPaper00026980; WBPaper00050990
- kola-4: enriched, WBPaper00026980; WBPaper00037950; WBPaper00049334; 2 more
- C05D11.5: WBPaper00006525 | enriched, WBPaper00026980; WBPaper00050990
- scl-2: enriched, WBPaper00026980; WBPaper00037950; WBPaper00040985; 3 more
- ant-1.3: WBPaper00031899
- nid-1: WBPaper00003979; WBPaper00056581 | enriched, WBPaper00049334; WBPaper00051039 | partial, WBPaper00004414
- pes-7: WBPaper00059357
- nck-1: WBPaper00038275 | enriched, WBPaper00026980
- mpk-2: WBPaper00056586 | enriched, WBPaper00037950
- xrn-2: WBPaper00026763
- emb-8: WBPaper00052843
- bgal-2 (Glycoside hydrolase 35 catalytic domain-containing protein): enriched, WBPaper00037950; WBPaper00049334; WBPaper00050990; 1 more
- C01H6.4: WBPaper00006525 | enriched, WBPaper00037950; WBPaper00049334; WBPaper00050990; 1 more
- uig-1: WBPaper00006525; WBPaper00056704
- eak-7: WBPaper00006525; WBPaper00036472 | enriched, WBPaper00026980
- asp-2: enriched, WBPaper00037950; WBPaper00051039; WBPaper00051245; 1 more
- cyn-5: WBPaper00006525; WBPaper00005482 | enriched, WBPaper00026980
- rer-1: WBPaper00006525; WBPaper00036040 | enriched, WBPaper00026980
- aap-1: WBPaper00005614
- gda-1: enriched, WBPaper00026980; WBPaper00037950; WBPaper00040985; 4 more
- Y119D3B.21 (Protein KRI1 homolog): enriched, WBPaper00026980; WBPaper00028802; WBPaper00037950; 4 more
- bath-42: partial, WBPaper00032915
- pxmp-4: WBPaper00006525 | enriched, WBPaper00029359; WBPaper00037950; WBPaper00040985; 2 more
- vang-1: WBPaper00035600
- mps-2: WBPaper00060702
- mak-2: WBPaper00044287; WBPaper00046636
- kin-10: WBPaper00045273
- fbxa-31: enriched, WBPaper00026980; WBPaper00037950; WBPaper00049334; 1 more
- nlp-24: WBPaper00046673 | enriched, WBPaper00026980
- sir-2.2: WBPaper00006525 | enriched, WBPaper00026980; WBPaper00051039
- act-5: WBPaper00025171; WBPaper00059154 | enriched, WBPaper00037950; WBPaper00040985; WBPaper00051039; 2 more
- vps-18: WBPaper00032272 | enriched, WBPaper00050990
- dmd-6: WBPaper00042262 | enriched, WBPaper00026980
- pmk-2: WBPaper00005203
- egl-8 (1-phosphatidylinositol 4,5-bisphosphate phosphodiesterase;1-phosphatidylinositol 4,5-bisphosphate phosphodiesterase beta egl-8;Phosphoinositide phospholipase C): partial, WBPaper00003738; WBPaper00003742
- kin-29: WBPaper00025090; WBPaper00059622
- pole-3: partial, WBPaper00006525; WBPaper00029055
- igcm-2: WBPaper00033047
- F01D5.1: enriched, WBPaper00026980; WBPaper00037950; WBPaper00049334; 1 more
- prmt-1: WBPaper00006525; WBPaper00038379; WBPaper00038444
- nasp-2 (Tetratricopeptide SHNi-TPR domain-containing protein): WBPaper00006525 | enriched, WBPaper00051245
- paic-1: enriched, WBPaper00026980; WBPaper00051039; WBPaper00061651; 1 more
- rig-4 (Protein sidekick homolog): WBPaper00033047
- cest-17: enriched, WBPaper00029359; WBPaper00037950; WBPaper00051039 | partial, WBPaper00024505
- klo-1: WBPaper00037943 | enriched, WBPaper00051039; WBPaper00061340
- pkc-2: WBPaper00002733; WBPaper00051513 | enriched, WBPaper00037950; WBPaper00040985; WBPaper00051039
- sma-5: WBPaper00025246; WBPaper00050272 | enriched, WBPaper00037950; WBPaper00040985; WBPaper00051039
- T16G12.1: enriched, WBPaper00037950; WBPaper00049334; WBPaper00050990; 1 more
- dhs-23: WBPaper00006525; WBPaper00029387 | enriched, WBPaper00029359
- C15B12.1: enriched, WBPaper00037950; WBPaper00049334; WBPaper00051039; 1 more
- unc-64: WBPaper00003101
- plrg-1: WBPaper00006525 | enriched, WBPaper00029359; WBPaper00050990
- hyl-1: WBPaper00006525 | enriched, WBPaper00029359; WBPaper00037950; WBPaper00050990; 1 more
- F53A10.2: WBPaper00006194 | enriched, WBPaper00026980
- tpp-2: WBPaper00031090
- mml-1: WBPaper00031002 | enriched, WBPaper00040985
- F14B8.5: enriched, WBPaper00037950; WBPaper00040985; WBPaper00051039; 1 more
- cfz-2: WBPaper00054820
- Y17D7B.4: enriched, WBPaper00026980; WBPaper00037950; WBPaper00049334; 2 more
- dao-5: WBPaper00006525; WBPaper00041268; WBPaper00045135 | enriched, WBPaper00037950
- pps-1: WBPaper00027123 | enriched, WBPaper00026980
- otpl-3: enriched, WBPaper00037950; WBPaper00049334; WBPaper00050990; 1 more
- tba-7: enriched, WBPaper00037950; WBPaper00050990; WBPaper00051039; 2 more
- bus-5: WBPaper00065106
- Y62E10A.13: WBPaper00006525 | enriched, WBPaper00029359; WBPaper00040985
- C14C6.5: enriched, WBPaper00026980; WBPaper00037950; WBPaper00049334; 3 more
- nhr-25: WBPaper00004329
- hmt-1: WBPaper00006525; WBPaper00056729; WBPaper00024561; 1 more | enriched, WBPaper00029359
- ugt-48 (Putative UDP-glucuronosyltransferase ugt-48): enriched, WBPaper00037950; WBPaper00049334; WBPaper00051039; 1 more
- daf-28: WBPaper00005807; WBPaper00029101 | partial, WBPaper00042184; WBPaper00043885; WBPaper00045617; 1 more
- fkh-9 (Forkhead transcription factor fkh-9): WBPaper00005730; WBPaper00042262 | enriched, WBPaper00040985
- pcp-1: WBPaper00006525 | enriched, WBPaper00026980; WBPaper00037950; WBPaper00049334; 2 more
- apl-1: WBPaper00046969 | enriched, WBPaper00029359; WBPaper00051039
- tba-6: WBPaper00013115
- slcr-46.1: enriched, WBPaper00026980; WBPaper00037950; WBPaper00050990; 1 more
- lec-10: WBPaper00037859 | enriched, WBPaper00049334; WBPaper00051039; WBPaper00051245; 2 more
- math-35: WBPaper00029055 | enriched, WBPaper00051039
- shn-1: WBPaper00006456
- C30G12.2: enriched, WBPaper00026980; WBPaper00028802; WBPaper00037950; 4 more
- enpl-1: WBPaper00006525; WBPaper00060476 | enriched, WBPaper00029359; WBPaper00037950
- C33H5.13: enriched, WBPaper00026980; WBPaper00037950; WBPaper00049334; 3 more
- eea-1: WBPaper00005216
- cca-1: enriched, WBPaper00029359 | partial, WBPaper00025210
- rict-1: WBPaper00032936; WBPaper00032966
- cah-4: WBPaper00040634 | enriched, WBPaper00026980
- gbas-1: WBPaper00006194; WBPaper00048975
- faah-1: enriched, WBPaper00026980 | partial, WBPaper00038417; WBPaper00041646
- itr-1: WBPaper00003693; WBPaper00003819; WBPaper00004568 | enriched, WBPaper00051039
- mdl-1: WBPaper00003190; WBPaper00048645 | enriched, WBPaper00026980; WBPaper00040985; WBPaper00051039
- B0272.4: enriched, WBPaper00037950; WBPaper00050990; WBPaper00051039; 1 more
- ilys-3: WBPaper00049981 | enriched, WBPaper00028802; WBPaper00049334
- ttll-12: WBPaper00006525; WBPaper00038444 | enriched, WBPaper00026980
- lin-65: WBPaper00050412
- C50B8.4: enriched, WBPaper00026980; WBPaper00037950; WBPaper00040985; 1 more
- C23H5.8: enriched, WBPaper00026980; WBPaper00037950; WBPaper00051039; 2 more
- nhr-62: WBPaper00029055; WBPaper00044037 | enriched, WBPaper00029359; WBPaper00040985; WBPaper00046338; 1 more
- elt-3: WBPaper00032062; WBPaper00064558 | enriched, WBPaper00026980; WBPaper00046338
- pqbp-1.1: WBPaper00006525; WBPaper00032449 | enriched, WBPaper00050990
- crp-1: WBPaper00025137 | enriched, WBPaper00026980; WBPaper00040985; WBPaper00050990; 1 more
- elt-4 (putative transcription factor elt-4): WBPaper00041419; WBPaper00006178 | enriched, WBPaper00037950; WBPaper00046338; WBPaper00050990
- vps-52: WBPaper00006525; WBPaper00038455 | enriched, WBPaper00029359
- ctsa-4.1: enriched, WBPaper00037950; WBPaper00049334; WBPaper00050990; 1 more
- acdh-7: WBPaper00006525 | enriched, WBPaper00026980; WBPaper00029359; WBPaper00037950
- T27E4.7: enriched, WBPaper00040985; WBPaper00049334
- adbp-1: WBPaper00032169
- R10H1.1: enriched, WBPaper00026980; WBPaper00040985; WBPaper00049334; 1 more
- hmg-4: WBPaper00029055; WBPaper00055013
- irg-8 (CUB_2 domain-containing protein): enriched, WBPaper00037950; WBPaper00040985; WBPaper00050990; 3 more
- bigr-1: WBPaper00050523 | enriched, WBPaper00051039
- tat-4: WBPaper00032240 | enriched, WBPaper00040985
- hizr-1: WBPaper00050830 | enriched, WBPaper00037950
- cpl-1: WBPaper00006525; WBPaper00005099; WBPaper00027758; 1 more | enriched, WBPaper00026980; WBPaper00029359; WBPaper00051039; 1 more | partial
- unc-83: WBPaper00006525; WBPaper00005053 | enriched, WBPaper00029359
- lep-2: WBPaper00049156 | enriched, WBPaper00046338
- elt-2: WBPaper00006525; WBPaper00041419; WBPaper00003733; 3 more | enriched, WBPaper00026980; WBPaper00029359; WBPaper00037950; 3 more
- rap-1: WBPaper00006525; WBPaper00046879
- spsb-2: WBPaper00044287 | enriched, WBPaper00050990
- comt-4: enriched, WBPaper00037950; WBPaper00050990; WBPaper00061340; 1 more
- irg-1: enriched, WBPaper00026980; WBPaper00037950; WBPaper00049334
- atgl-1: WBPaper00060484
- ins-17: enriched, WBPaper00026980 | partial, WBPaper00042184
- pbo-4: WBPaper00005421; WBPaper00031426 | enriched, WBPaper00037950; WBPaper00050990 | partial, WBPaper00005421
- lbp-8: enriched, WBPaper00037950; WBPaper00049334; WBPaper00050990; 1 more
- mir-60 (ncRNA): WBPaper00032329; WBPaper00050121
- gst-13: enriched, WBPaper00026980; WBPaper00037950; WBPaper00049334; 3 more
- cdkr-3: WBPaper00042074 | enriched, WBPaper00029359
- npr-22: WBPaper00050694
- mfsd-8.1: WBPaper00006525 | enriched, WBPaper00040985; WBPaper00050990; WBPaper00051039
- nkcc-1: partial, WBPaper00046386
- cdr-4: WBPaper00027758; WBPaper00031378 | enriched, WBPaper00026980; WBPaper00037950; WBPaper00049334
- atg-18: WBPaper00006525; WBPaper00056905
- gcp-2.1: enriched, WBPaper00026980; WBPaper00028802; WBPaper00037950; 3 more
- cpr-9: enriched, WBPaper00028802; WBPaper00051039; WBPaper00061651; 1 more
- mfsd-8.5: enriched, WBPaper00026980; WBPaper00049334; WBPaper00050990; 1 more
- vhp-1: WBPaper00024218
- nlp-40: WBPaper00064204 | enriched, WBPaper00037950; WBPaper00051039
- pitr-1: WBPaper00049853
- sptl-2: enriched, WBPaper00040985; WBPaper00049334; WBPaper00050990; 1 more
- tbc-2: WBPaper00034674
- pan-1: WBPaper00042412 | enriched, WBPaper00040985
- F53E10.6: WBPaper00036040 | enriched, WBPaper00026980
- nhr-77: WBPaper00041419
- C10C5.4: enriched, WBPaper00026980; WBPaper00028802; WBPaper00037950; 2 more
- lmp-2: WBPaper00050406 | enriched, WBPaper00026980; WBPaper00037950; WBPaper00051039; 1 more
- cpz-2: enriched, WBPaper00026980; WBPaper00028802; WBPaper00037950; 3 more
- F53F1.6: enriched, WBPaper00026980; WBPaper00037950; WBPaper00051245
- dnj-17: WBPaper00049579 | enriched, WBPaper00037950
- mir-58.1: WBPaper00036050
- kcc-1 (K+/Cl-Cotransporter;Solute carrier family 12 member 6): WBPaper00035082 | enriched, WBPaper00040985
- C33G3.4: enriched, WBPaper00037950; WBPaper00050990; WBPaper00051039; 1 more
- tbc-7: WBPaper00058945
- T23F4.2: enriched, WBPaper00040985; WBPaper00051245
- sepa-1: WBPaper00032509
- set-2: WBPaper00005020; WBPaper00032309; WBPaper00054298
- mlk-1: WBPaper00032209
- W09C5.1: WBPaper00006525; WBPaper00038444 | enriched, WBPaper00026980; WBPaper00037950
- sel-2: WBPaper00028987
- thn-2: enriched, WBPaper00028802; WBPaper00049334; WBPaper00051039; 1 more
- pdi-6: WBPaper00006525; WBPaper00027758; WBPaper00031857; 1 more
- hmgr-1: WBPaper00045369; WBPaper00053915
- F40F8.1: WBPaper00006525 | enriched, WBPaper00026980 | partial, WBPaper00006525
- lam-1: WBPaper00027002 | enriched, WBPaper00037950
- nhr-88: WBPaper00049736 | enriched, WBPaper00046338
- twf-2: partial, WBPaper00036040
- mir-71: WBPaper00032329; WBPaper00036050; WBPaper00040961; 1 more
- hlh-29: WBPaper00029063
- dhs-21: WBPaper00005281; WBPaper00038308 | enriched, WBPaper00026980; WBPaper00037950; WBPaper00051039; 1 more
- gtnt-42: enriched, WBPaper00037950; WBPaper00040985; WBPaper00049334; 3 more
- rpt-5: WBPaper00006525; WBPaper00066060
- mir-63: WBPaper00032329; WBPaper00048645
- gfi-3: WBPaper00037671 | enriched, WBPaper00026980
- vha-12: WBPaper00006525; WBPaper00040818 | enriched, WBPaper00040985
- cyp-33E1: WBPaper00031939 | enriched, WBPaper00049334; WBPaper00050990; WBPaper00051039
- K08D8.4: enriched, WBPaper00037950; WBPaper00050990; WBPaper00051039; 1 more
- par-1: WBPaper00061648 | enriched, WBPaper00026980
- nas-4: WBPaper00006254; WBPaper00029055 | enriched, WBPaper00026980; WBPaper00029359
- mel-11: WBPaper00006149
- gpb-1: WBPaper00002525
- ifb-2: WBPaper00031849; WBPaper00056167; WBPaper00059330 | enriched, WBPaper00037950; WBPaper00040985; WBPaper00049334; 2 more | partial, WBPaper00006463; WBPaper00024590
- ncx-6: WBPaper00043925 | enriched, WBPaper00037950; WBPaper00051039
- vit-3 (Vitellogenin-3): WBPaper00056550; WBPaper00049810 | enriched, WBPaper00051039; WBPaper00065841
- mbug-1: WBPaper00005382 | enriched, WBPaper00026980; WBPaper00037950; WBPaper00049334; 1 more
- sel-1: WBPaper00002660
- let-526: WBPaper00040473 | enriched, WBPaper00026980
- asns-2 (Asparagine synthetase): WBPaper00006525 | enriched, WBPaper00028802; WBPaper00029359; WBPaper00037950; 2 more
- bli-3: WBPaper00048645
- hyl-2: WBPaper00033113 | enriched, WBPaper00040985
- sig-7: WBPaper00029387
- exc-4: WBPaper00027655
- R10E8.1: enriched, WBPaper00037950; WBPaper00040985; WBPaper00050990; 1 more
- rle-1: WBPaper00064293
- drp-1: WBPaper00003790
- Y51H4A.25: enriched, WBPaper00026980; WBPaper00037950; WBPaper00040985; 1 more
- glo-4: WBPaper00030940 | enriched, WBPaper00040985
- clec-8: enriched, WBPaper00037950; WBPaper00049334; WBPaper00050990; 1 more
- prx-2: enriched, WBPaper00026980; WBPaper00037950; WBPaper00051039; 1 more
- odc-1: WBPaper00024333 | enriched, WBPaper00037950; WBPaper00049334; WBPaper00051039; 1 more
- mfsd-13.2: enriched, WBPaper00037950; WBPaper00040985; WBPaper00050990; 2 more
- rsd-2: WBPaper00044261 | enriched, WBPaper00026980
- C24B5.4: enriched, WBPaper00037950; WBPaper00050990; WBPaper00051039; 1 more
- hrg-4: WBPaper00036738; WBPaper00040536 | enriched, WBPaper00026980; WBPaper00037950; WBPaper00040985; 3 more
- clec-67: WBPaper00003859; WBPaper00028945 | enriched, WBPaper00037950; WBPaper00050990; WBPaper00051039
- nssp-84: WBPaper00031532
- elpc-2: WBPaper00056918
- nhx-6: WBPaper00005421
- nhr-101 (Nuclear Hormone Receptor family): enriched, WBPaper00046338; WBPaper00051039
- lbp-3: enriched, WBPaper00026980; WBPaper00037950; WBPaper00051245
- cyp-37A1: WBPaper00006525 | enriched, WBPaper00029359; WBPaper00037950; WBPaper00049334; 2 more
- hel-1: WBPaper00047131
- ccch-1: WBPaper00038444 | enriched, WBPaper00040985; WBPaper00051039
- gpd-2: WBPaper00006525; WBPaper00041915 | enriched, WBPaper00026980; WBPaper00040985; WBPaper00051039
- R04B5.5 (Sorbitol dehydrogenase): WBPaper00031003 | enriched, WBPaper00037950
- F09B12.3: enriched, WBPaper00026980; WBPaper00037950; WBPaper00040985; 2 more
- haf-6: WBPaper00027644
- sptf-3: WBPaper00027683; WBPaper00029055
- hrg-10: WBPaper00064607 | enriched, WBPaper00049334
- gst-7 (putative glutathione S-transferase 7): WBPaper00031184 | enriched, WBPaper00026980; WBPaper00037950; WBPaper00061340
- bus-4: WBPaper00037686
- clh-6: WBPaper00006525; WBPaper00004423; WBPaper00065267 | enriched, WBPaper00050990; WBPaper00051245
- nhr-49: WBPaper00061653
- tat-1: WBPaper00037899
- nhr-46: WBPaper00042262 | uncertain, WBPaper00042262
- gei-3: enriched, WBPaper00040985; WBPaper00051039 | partial, WBPaper00029055
- cld-9: enriched, WBPaper00037950; WBPaper00050990; WBPaper00051039; 1 more
- pccb-1: uncertain, WBPaper00005281
- gsp-2: WBPaper00005980
- bbln-1: WBPaper00036040 | enriched, WBPaper00026980; WBPaper00037950
- mir-236: WBPaper00032329; WBPaper00053778
- rcat-1: WBPaper00041419 | enriched, WBPaper00026980; WBPaper00046338
- dnc-2: WBPaper00038444 | enriched, WBPaper00026980
- mrpl-28: WBPaper00036040 | enriched, WBPaper00026980; WBPaper00050990
- F35C8.5: enriched, WBPaper00026980; WBPaper00037950; WBPaper00049334; 2 more
- swt-3: WBPaper00006525; WBPaper00036040 | enriched, WBPaper00029359; WBPaper00040985; WBPaper00061340
- F28H7.3 (Fungal lipase-type domain-containing protein): enriched, WBPaper00026980; WBPaper00028802; WBPaper00037950; 6 more
- glb-10: WBPaper00026667; WBPaper00038444
- cyp-43A1: enriched, WBPaper00050990; WBPaper00051039; WBPaper00061340
- nfm-1: WBPaper00057136 | enriched, WBPaper00040985 | partial, WBPaper00050480
- lim-6 (LIM/homeobox protein lim-6): partial, WBPaper00060815
- slc-25A18.1: WBPaper00006525 | enriched, WBPaper00026980; WBPaper00037950; WBPaper00050990
- let-23: WBPaper00038525
- F01F1.2: enriched, WBPaper00026980 | partial, WBPaper00005281
- vha-20 (Renin receptor-like C-terminal transmembrane spanning segment domain-containing protein): WBPaper00049011 | enriched, WBPaper00026980; WBPaper00051039
- C25F9.14: enriched, WBPaper00037950; WBPaper00049334; WBPaper00051039; 1 more
- fbl-1: WBPaper00006525 | enriched, WBPaper00050990; WBPaper00051039 | partial, WBPaper00024609; WBPaper00024610; WBPaper00026765
- T19D12.4: enriched, WBPaper00050990; WBPaper00051039; WBPaper00051245; 1 more
- dnpp-1: WBPaper00005281; WBPaper00042055 | enriched, WBPaper00037950; WBPaper00040985
- F53B2.8: enriched, WBPaper00037950; WBPaper00049334; WBPaper00051039; 2 more
- peb-1: WBPaper00013471 | partial, WBPaper00024643
- T19D7.6: enriched, WBPaper00026980; WBPaper00037950; WBPaper00051039; 1 more
- hic-1: enriched, WBPaper00026980; WBPaper00065841
- mab-31: WBPaper00036735 | enriched, WBPaper00051039
- F23H11.4: WBPaper00026667
- nhr-133: WBPaper00029055 | enriched, WBPaper00037950; WBPaper00046338; WBPaper00050990
- Y55D5A.1: WBPaper00024994
- ngat-1: WBPaper00052947
- gta-1: enriched, WBPaper00026980; WBPaper00029359; WBPaper00051039
- akt-2: WBPaper00003173; WBPaper00027758; WBPaper00059121
- skr-4 (Skp1-related protein): WBPaper00005128 | enriched, WBPaper00037950; WBPaper00049334; WBPaper00051039; 2 more
- epn-1: WBPaper00043929
- ddl-2 (WASH complex subunit homolog 1): uncertain, WBPaper00040689
- cox-6C: WBPaper00036040 | enriched, WBPaper00026980
- acs-13: WBPaper00006525; WBPaper00058959 | enriched, WBPaper00026980; WBPaper00029359
- spp-3: WBPaper00041167 | enriched, WBPaper00026980; WBPaper00037950; WBPaper00051039; 1 more

Identifier: WBbt:0005772
Parent terms: is a organ; part of digestive tract; part of alimentary system
Child terms with annotated genes: intestinal lumen (1); intestinal cell (612); intestinal muscle (930)
